MEAF6 (Homo sapiens): relations recorded in curated interaction databases

MEAF6 interacts with ACTB (HPRD) [PMID 12963728, 14966270]; ACTL6A (IntAct/HPRD) [PMID 12963728, 14966270, 15647280, 16230350]; ACTR5 (HPRD) [PMID 16230350]; ACTR6 (IntAct/HPRD) [PMID 15647280, 16230350]; ACTR8 (HPRD) [PMID 16230350]; ANKHD1 (BioGRID) [PMID 33961781]; ANKRD17 (BioGRID) [PMID 33961781]; APTX (IntAct/BioGRID) [PMID 24981860]; ARGLU1 (IntAct) [PMID 30698747]; ASXL2 (BioGRID) [PMID 18794358, 24981860, 28514442, 33961781]; BRD1 (IntAct/BioGRID) [PMID 24981860, 27142060, 31753913, 33961781]; BRD8 (IntAct/BioGRID/HPRD) [PMID 12963728, 14966270, 15647280, 16230350, 28514442, 31753913 and 1 more]; BRPF1 (IntAct/BioGRID) [PMID 18794358, 24981860, 28514442, 33961781]; BRPF3 (IntAct/BioGRID) [PMID 24981860, 28514442, 31753913, 33961781]; BYSL (IntAct) [PMID 32296183]; C2CD6 (IntAct/BioGRID) [PMID 32296183]; C9orf78 (BioGRID) [PMID 35241646]; CAPZB (BioGRID) [PMID 35271311]; CCDC85B (IntAct/BioGRID/HPRD) [PMID 16189514]; CNBP (BioGRID) [PMID 24981860]; CSNK2A1 (BioGRID) [PMID 35271311]; CSNK2B (BioGRID) [PMID 35271311]; DAPK3 (IntAct/BioGRID) [PMID 28514442, 33961781]; DCPS (BioGRID) [PMID 29478914]; DMAP1 (IntAct/BioGRID/HPRD) [PMID 12963728, 14966270, 15647280, 16230350, 28514442, 33961781].
MEAF6 interacts with DPY30 (BioGRID) [PMID 24981860]; ELAVL1 (BioGRID) [PMID 19322201]; ELAVL4 (IntAct) [PMID 32814053]; ELK3 (IntAct/BioGRID) [PMID 35140242]; EP400 (IntAct/BioGRID/HPRD) [PMID 12963728, 14966270, 15647280, 16230350, 28514442, 29028833 and 1 more]; EPC1 (IntAct/BioGRID/HPRD) [PMID 12963728, 14966270, 15647280, 16230350, 27153538, 28514442 and 2 more]; EPC2 (IntAct/BioGRID/HPRD) [PMID 14966270, 15647280, 28514442, 33961781]; FBXO38 (BioGRID) [PMID 30804394]; FGFR3 (IntAct) [PMID 32814053]; FHIP1B (IntAct) [PMID 34882091]; FHL2 (BioGRID) [PMID 33961781]; FOXR1 (IntAct/BioGRID) [PMID 25609649, 26186194, 28514442, 33961781]; FOXR2 (IntAct/BioGRID) [PMID 26186194, 28514442, 33961781]; FXR2 (IntAct/BioGRID/HPRD) [PMID 16189514, 19060904]; H2AZ1 (BioGRID) [PMID 22467210, 33961781]; H2BC1 (IntAct/BioGRID) [PMID 26186194, 28514442, 33961781]; H2BC10 (BioGRID) [PMID 33961781]; H2BC17 (BioGRID) [PMID 24981860]; H2BC21 (BioGRID) [PMID 35271311]; H2BC26 (BioGRID) [PMID 33961781]; H2BC4 (BioGRID) [PMID 33961781]; H2BC6 (BioGRID) [PMID 33961781]; H2BC7 (BioGRID) [PMID 33961781]; H2BC8 (BioGRID) [PMID 33961781]; H3-3A (BioGRID) [PMID 36089195].
MEAF6 interacts with H3-3B (BioGRID) [PMID 36089195]; H3C1 (BioGRID) [PMID 36089195]; H3C10 (BioGRID) [PMID 36089195]; H3C11 (BioGRID) [PMID 36089195]; H3C12 (BioGRID) [PMID 36089195]; H3C2 (BioGRID) [PMID 36089195]; H3C3 (BioGRID) [PMID 36089195]; H3C4 (BioGRID) [PMID 36089195]; H3C6 (BioGRID) [PMID 36089195]; H3C7 (BioGRID) [PMID 36089195]; H3C8 (BioGRID) [PMID 36089195]; H4C1 (BioGRID) [PMID 30804502]; H4C11 (BioGRID) [PMID 30804502]; H4C12 (BioGRID) [PMID 30804502]; H4C13 (BioGRID) [PMID 30804502]; H4C14 (BioGRID) [PMID 30804502]; H4C15 (BioGRID) [PMID 30804502]; H4C16 (BioGRID) [PMID 30804502]; H4C2 (BioGRID) [PMID 30804502]; H4C3 (BioGRID) [PMID 30804502]; H4C4 (BioGRID) [PMID 30804502]; H4C5 (BioGRID) [PMID 30804502]; H4C6 (BioGRID) [PMID 30804502]; H4C8 (BioGRID) [PMID 30804502]; H4C9 (BioGRID) [PMID 30804502].
MEAF6 interacts with HSPA1A (HPRD) [PMID 12963728]; HSPA1B (HPRD) [PMID 12963728]; HTT (IntAct) [PMID 32814053]; ING3 (IntAct/BioGRID/HPRD) [PMID 12963728, 14966270, 15647280, 16230350, 16387653, 26496610 and 2 more]; ING4 (IntAct/BioGRID/HPRD) [PMID 16387653, 24981860, 26496610, 28514442, 33961781]; ING5 (IntAct/BioGRID) [PMID 16387653, 18794358, 24981860, 28514442, 33961781]; INO80B (HPRD) [PMID 16230350]; INO80C (HPRD) [PMID 16230350]; INO80E (HPRD) [PMID 16230350]; JADE1 (IntAct/BioGRID/HPRD) [PMID 16387653, 19187766, 22144582, 24981860, 28514442, 29382722 and 1 more]; JADE2 (IntAct/BioGRID) [PMID 24981860, 26186194, 28514442, 30833792, 32296183, 33961781]; JADE3 (IntAct/BioGRID) [PMID 24981860, 28514442, 33961781]; JAZF1 (IntAct/BioGRID) [PMID 28514442, 31281901, 33961781]; KAT5 (IntAct/BioGRID/HPRD) [PMID 12963728, 14966270, 15647280, 16230350, 26186194, 27153538 and 2 more]; KAT6A (IntAct/BioGRID) [PMID 18794358, 24981860, 28514442, 33961781]; KAT6B (IntAct/BioGRID) [PMID 24981860, 28514442, 33961781]; KAT7 (IntAct/BioGRID/HPRD) [PMID 16387653, 24981860, 27270040, 28514442, 33961781]; KBTBD6 (IntAct/BioGRID) [PMID 28514442, 33961781]; KDM5C (BioGRID) [PMID 33961781]; KIF23 (IntAct/BioGRID) [PMID 28514442, 33961781]; KLF6 (IntAct/BioGRID) [PMID 35140242]; KLF8 (IntAct/BioGRID) [PMID 35140242]; KPNA1 (BioGRID) [PMID 33961781]; KPNA5 (BioGRID) [PMID 33961781]; KPNA6 (IntAct/BioGRID) [PMID 28514442].
MEAF6 interacts with L3MBTL2 (IntAct/BioGRID/HPRD) [PMID 16189514, 32296183, 33961781]; LDOC1 (IntAct/BioGRID) [PMID 25416956]; MAGEA1 (IntAct/BioGRID) [PMID 26186194, 28514442, 33961781]; MAX (BioGRID) [PMID 29028833]; MBTD1 (IntAct/BioGRID) [PMID 27153538, 28514442, 33961781, 35705031]; MORF4L1 (IntAct/BioGRID/HPRD) [PMID 12963728, 14966270, 15647280, 16230350, 26186194, 28514442 and 1 more]; MORF4L2 (IntAct/BioGRID/HPRD) [PMID 12963728, 15647280, 16230350, 28514442, 33961781]; MRGBP (IntAct/BioGRID/HPRD) [PMID 12963728, 15647280, 16230350, 28514442, 33961781]; MYC (IntAct/BioGRID) [PMID 35140242]; MYCL (IntAct/BioGRID) [PMID 28514442, 33961781]; MYCN (BioGRID) [PMID 35013218]; NFRKB (HPRD) [PMID 16230350]; NUMA1 (BioGRID) [PMID 35271311]; PARP1 (BioGRID) [PMID 35271311]; PLAC1 (IntAct/BioGRID) [PMID 26186194, 28514442, 33961781]; PLEKHA4 (BioGRID) [PMID 31091453]; PLEKHF2 (IntAct/BioGRID) [PMID 19060904, 25416956]; RAF1 (BioGRID) [PMID 36244648]; RAMP2 (HPRD) [PMID 16230350]; RFC5 (IntAct) [PMID 32296183]; RPL10 (IntAct/BioGRID) [PMID 26496610]; RUVBL1 (IntAct/BioGRID/HPRD) [PMID 12963728, 14966270, 15647280, 16230350, 28514442, 33961781]; RUVBL2 (IntAct/BioGRID/HPRD) [PMID 12963728, 14966270, 15647280, 16230350, 28514442, 33961781 and 1 more]; SESTD1 (IntAct/BioGRID) [PMID 28514442, 33961781]; SLC16A11 (IntAct) [PMID 28666119].
MEAF6 interacts with SRCAP (IntAct/HPRD) [PMID 15647280, 16230350]; STRBP (BioGRID) [PMID 33961781]; TPD52 (IntAct/BioGRID) [PMID 28514442]; TRIM54 (IntAct/BioGRID) [PMID 25416956]; TROAP (HPRD) [PMID 16230350]; TRRAP (IntAct/BioGRID/HPRD) [PMID 12963728, 14966270, 15647280, 16230350, 28514442, 33961781]; USP7 (IntAct/BioGRID) [PMID 28514442]; VPS72 (IntAct/BioGRID/HPRD) [PMID 15647280, 16230350, 28514442, 33961781]; YEATS4 (IntAct/BioGRID/HPRD) [PMID 12963728, 14966270, 15647280, 16230350, 26186194, 28514442 and 1 more]; YIF1A (HPRD) [PMID 12963728]; ZC3H18 (BioGRID) [PMID 29298432]; ZNHIT1 (IntAct/HPRD) [PMID 15647280, 16230350]; ZRANB1 (BioGRID) [PMID 35944360].
MEAF6 is affected by zinc(2+) (IntAct) [PMID 14681455, 16387653, 22144582].
MEAF6 is in a complex with ACTB (IntAct) [PMID 12963728, 14681455, 14966270, 15647280, 27153538]; ACTL6A (IntAct/CORUM) [PMID 12963728, 14681455, 14966270, 15647280, 16387653, 27153538]; BRD1 (IntAct/CORUM) [PMID 14681455, 16387653, 18794358, 24633655]; BRD8 (IntAct/CORUM) [PMID 12963728, 14681455, 14966270, 15647280, 16387653, 27153538]; BRPF1 (IntAct/CORUM) [PMID 14681455, 16387653, 18794358, 24633655]; BRPF3 (IntAct/CORUM) [PMID 14681455, 16387653, 18794358, 24633655]; DMAP1 (IntAct/CORUM) [PMID 12963728, 14681455, 14966270, 15647280, 16387653, 27153538]; EP400 (IntAct/CORUM) [PMID 12963728, 14681455, 14966270, 15647280, 16387653, 27153538]; EPC1 (IntAct/CORUM) [PMID 12963728, 14681455, 14966270, 15647280, 16387653, 27153538]; EPC2 (IntAct/CORUM) [PMID 12963728, 14681455, 14966270, 15647280, 16387653, 27153538]; ING3 (IntAct/CORUM) [PMID 12963728, 14681455, 14966270, 15647280, 16387653, 27153538]; ING4 (IntAct/CORUM) [PMID 14681455, 16387653, 22144582]; ING5 (IntAct/CORUM) [PMID 14681455, 16387653, 18794358, 22144582, 24633655]; JADE1 (IntAct/CORUM) [PMID 14681455, 16387653, 22144582]; JADE2 (IntAct/CORUM) [PMID 14681455, 16387653, 22144582]; JADE3 (IntAct/CORUM) [PMID 14681455, 16387653, 22144582]; KAT5 (IntAct/CORUM) [PMID 12963728, 14681455, 14966270, 15647280, 16387653, 27153538]; KAT6A (IntAct/CORUM) [PMID 14681455, 16387653, 18794358, 24633655]; KAT6B (IntAct/CORUM) [PMID 14681455, 16387653, 18794358]; KAT7 (IntAct/CORUM) [PMID 14681455, 16387653, 22144582]; MBTD1 (IntAct) [PMID 12963728, 14681455, 14966270, 15647280, 27153538]; MORF4L1 (IntAct/CORUM) [PMID 12963728, 14681455, 14966270, 15647280, 16387653, 27153538]; MORF4L2 (IntAct/CORUM) [PMID 12963728, 14681455, 14966270, 15647280, 27153538]; MRGBP (IntAct/CORUM) [PMID 12963728, 14681455, 14966270, 15647280, 27153538]; RUVBL1 (IntAct/CORUM) [PMID 12963728, 14681455, 14966270, 15647280, 16387653, 27153538].
MEAF6 is in a complex with RUVBL2 (IntAct/CORUM) [PMID 12963728, 14681455, 14966270, 15647280, 16387653, 27153538]; TRRAP (IntAct/CORUM) [PMID 12963728, 14681455, 14966270, 15647280, 16387653, 27153538]; VPS72 (IntAct/CORUM) [PMID 12963728, 14681455, 14966270, 15647280, 27153538]; YEATS4 (IntAct/CORUM) [PMID 12963728, 14681455, 14966270, 15647280, 16387653, 27153538].